Organism: Mus musculus
Source: TFLink, small- and large-scale evidence

Targets (41):
- 9430015G10Rik (RIKEN cDNA 9430015G10 gene)
- Barx2 (BarH-like homeobox 2)
- Bmi1 (Bmi1 proto-oncogene, polycomb ring finger)
- Dmrt2 (doublesex and mab-3 related transcription factor 2)
- Ebf3 (early B cell factor 3)
- Egr3 (early growth response 3)
- Fat4 (FAT atypical cadherin 4)
- Fev (FEV transcription factor, ETS family member)
- Fgfr3 (fibroblast growth factor receptor 3)
- Foxb2 (forkhead box B2)
- Gata3un (Gata3 upstream neighbor)
- Hand2 (heart and neural crest derivatives expressed 2)
- Helt (helt bHLH transcription factor)
- Hmx2 (H6 homeobox 2)
- Hnf1b (HNF1 homeobox B)
- Hoxa11 (homeobox A11)
- Hoxc8 (homeobox C8)
- Klhl14 (kelch-like 14)
- Lbx1 (ladybird homeobox 1)
- Lhx2 (LIM homeobox protein 2)
- Lhx6 (LIM homeobox protein 6)
- Meis2 (Meis homeobox 2)
- Nkx2-1 (NK2 homeobox 1)
- Nr2e1 (nuclear receptor subfamily 2, group E, member 1)
- Otx1 (orthodenticle homeobox 1)
- Pax2 (paired box 2)
- Pcdh10 (protocadherin 10)
- Pcdh7 (protocadherin 7)
- Pitx1 (paired-like homeodomain transcription factor 1)
- Pitx2 (paired-like homeodomain transcription factor 2)
- Prdm6 (PR domain containing 6)
- Prox1 (prospero homeobox 1)
- Sgpl1 (sphingosine phosphate lyase 1)
- Six3 (sine oculis-related homeobox 3)
- Tal1 (T cell acute lymphocytic leukemia 1)
- Tmem115 (transmembrane protein 115)
- Tmem132e (transmembrane protein 132E)
- Wnt5a (WNT family member 5A)
- Wnt7b (WNT family member 7B)
- Zic4 (zinc finger protein of the cerebellum 4)
- Zmiz1 (zinc finger, MIZ-type containing 1)

Transcription factor: Phc1 (polyhomeotic 1)
